Organism: Gallus gallus
Source: Gene Ontology annotations
Aspect: molecular function
Evidence codes: IEA electronic annotation

Genes annotated directly (1):
- ALKBH1 (alkB homolog 1, histone H2A dioxygenase): enables, IEA

GO term: DNA N6-methyladenine demethylase activity
Catalysis of the reaction: 2-oxoglutarate + an N6-methyl-2'-deoxyadenosine in DNA + O2 = a 2'-deoxyadenosine in DNA + CO2 + formaldehyde + succinate.
Identifier: GO:0141131
Synonyms: DNA N(6)-methyladenine demethylase activity
Parent terms: is a 2-oxoglutarate-dependent dioxygenase activity; is a DNA demethylase activity
